# TBC1D24

Organism: Homo sapiens
Source: miEAA, miRTarBase mature

microRNAs (53):
- hsa-miR-6720-5p
- hsa-miR-2682-3p
- hsa-miR-4701-3p
- hsa-miR-532-3p
- hsa-miR-6736-5p
- hsa-miR-6893-5p
- hsa-miR-6752-3p
- hsa-miR-6516-5p
- hsa-miR-4722-5p
- hsa-miR-3681-3p
- hsa-miR-5694
- hsa-miR-6808-5p
- hsa-miR-6807-5p
- hsa-miR-6849-3p
- hsa-miR-6884-5p
- hsa-miR-4649-3p
- hsa-miR-6512-3p
- hsa-miR-4252
- hsa-miR-7112-5p
- hsa-miR-665
- hsa-miR-455-3p
- hsa-miR-6747-3p
- hsa-miR-7703
- hsa-miR-1262
- hsa-miR-4793-3p
- hsa-miR-4522
- hsa-miR-7160-5p
- hsa-miR-658
- hsa-miR-6742-3p
- hsa-miR-6776-5p
- hsa-miR-940
- hsa-miR-216a-3p
- hsa-miR-6499-3p
- hsa-miR-1228-3p
- hsa-miR-4695-5p
- hsa-miR-3664-3p
- hsa-miR-25-5p
- hsa-miR-6840-3p
- hsa-miR-766-3p
- hsa-miR-377-5p
- hsa-miR-6732-3p
- hsa-miR-508-5p
- hsa-miR-128-3p
- hsa-miR-3664-5p
- hsa-miR-6778-3p
- hsa-miR-3929
- hsa-miR-6781-3p
- hsa-miR-188-3p
- hsa-miR-485-5p
- hsa-miR-6086
- hsa-miR-661
- hsa-miR-4497
- hsa-miR-4478
